Disease: mitochondrial complex IV deficiency nuclear type 11
Species: Saccharomyces cerevisiae S288C
Database: Alliance of Genome Resources disease annotations
Description: A COX deficiency, benign infantile mitochondrial myopathy that has material basis in homozygous mutation in the COX20 gene on chromosome 1q44.
Identifier: DOID:0070497
Synonyms: COX20-RELATED CONDITION; MC4DN11
Parent terms: is a autosomal recessive disease; is a COX deficiency, benign infantile mitochondrial myopathy
Evidence codes: IEA electronic annotation

Associated genes (1):
- COX20 (Cox20p): implicated via orthology, IEA based on COX20 (Hsa)
